Organism: Candida albicans SC5314
Source: Candida Genome Database phenotype annotations

Genes whose perturbation gives this phenotype (1):
- CRP1 (Crp1p): null, homozygous diploid, classical genetics PMID:10737803

Phenotype: metal resistance: normal (cadmium)
Parent terms: is a metal resistance: normal
